dauer pheromone production defective
Caenorhabditis elegans, WormBase phenotype annotations

Animals are incapable of synthesizing pheromones that induce dauer formation in control animals.

Identifier: WBPhenotype:0000312
Parent terms: is a organism crowding response variant; is a dauer metabolism phenotype

Genes whose perturbation gives this phenotype (3):
- daf-22 (Non-specific lipid-transfer protein-like 2): (allele) WBPaper00032517; (allele) WB:WBVar00088593
- acox-1.1 (Acyl-coenzyme A oxidase acox-1.1): (allele) WBPaper00046550
- dhs-28 (Ketoreductase domain-containing protein): (allele) WBPaper00032517
